# BL2079 (RECQL5)

Organism: Homo sapiens
Source: Harmonizome dataset NURSA Protein Complexes
Set type: protein complex
Association: protein-protein complex associations by identification of protein in complex recovered using IP-MS
Measurement: protein complex by immuno-precipitation followed by mass spectrometry

Genes (41):
- ACTG2 (actin gamma 2, smooth muscle)
- BORCS6 (BLOC-1 related complex subunit 6)
- BPTF (bromodomain PHD finger transcription factor)
- CEP170 (centrosomal protein 170)
- DBT (dihydrolipoamide branched chain transacylase E2)
- DCD (dermcidin)
- DLAT (dihydrolipoamide S-acetyltransferase)
- DLST (dihydrolipoamide S-succinyltransferase)
- DNAJC15 (DnaJ heat shock protein family (Hsp40) member C15)
- DSP (desmoplakin)
- EEF1A2 (eukaryotic translation elongation factor 1 alpha 2)
- FLNA (filamin A)
- HNRNPU (heterogeneous nuclear ribonucleoprotein U)
- HSPA1B (heat shock protein family A (Hsp70) member 1B)
- HSPA2 (heat shock protein family A (Hsp70) member 2)
- HSPA5 (heat shock protein family A (Hsp70) member 5)
- HSPA6 (heat shock protein family A (Hsp70) member 6)
- HSPA8 (heat shock protein family A (Hsp70) member 8)
- LMNA (lamin A/C)
- MKRN2 (makorin ring finger protein 2)
- MYL12A (myosin light chain 12A)
- NUMA1 (nuclear mitotic apparatus protein 1)
- PCMT1 (protein-L-isoaspartate (D-aspartate) O-methyltransferase)
- POLR2A (RNA polymerase II subunit A)
- POLR2B (RNA polymerase II subunit B)
- POLR2E (RNA polymerase II, I and III subunit E)
- PRPF19 (pre-mRNA processing factor 19)
- RECQL5 (RecQ like helicase 5)
- RFC2 (replication factor C subunit 2)
- RPL13A (ribosomal protein L13a)
- RPS4X (ribosomal protein S4 X-linked)
- TOP2A (DNA topoisomerase II alpha)
- TOP2B (DNA topoisomerase II beta)
- TUBA1C (tubulin alpha 1c)
- TUBA3E (tubulin alpha 3e)
- TUBB (tubulin beta class I)
- TUBB2A (tubulin beta 2A class IIa)
- TUBB4B (tubulin beta 4B class IVb)
- TUBB6 (tubulin beta 6 class V)
- UBA52 (ubiquitin A-52 residue ribosomal protein fusion product 1)
- VIM (vimentin)
